Disease: renal tubular dysgenesis - ACE
Species: Homo sapiens
Database: GenCC gene-disease validity submissions
Identifier: MONDO:0700337

Genes (1):
- ACE (angiotensin I converting enzyme): definitive (autosomal recessive, ClinGen) PMID:8388857 PMID:8598926
